SPI1 22790984 ChIP-Seq ERYTHROLEUKEMIA Mouse
Mus musculus, Enrichr library ChEA 2022

Study: PMID:22790984
Set type: target genes near binding peaks of a transcription factor in ChIP experiments
Resource: https://maayanlab.cloud/chea3/

Genes (1572):
Aaas, Aasdh, Abcb9, Abcc10, Abcf2, Abhd1, Abhd11, Abi1, Abi2, Acaa2, Acadvl, Acap2, Acat1, Accs, Acot7, Acp2, Acp6, Actr1b, Acy1, Acyp2, Adam17, Adat1, Adcy6, Adcy7, Adnp,
Adora3, Adpgk, Adsl, Aen, Aff3, Agmo, Agpat4, Ahcyl2, Ahi1, Aim2, Ak2, Akap9, Akr1b10, Aldh3a2, Aldh7a1, Aldoa, Alg14, Alkbh3, Alkbh6, Alox5ap, Amigo3, Amn1, Ampd2, Amz2, Anapc4,
Anapc5, Angel2, Ankhd1, Ankrd16, Ankrd37, Ankrd44, Ankrd54, Ano6, Anp32e, Anxa7, Ap1ar, Ap1g2, Ap1m1, Ap2m1, Ap3s1, Aph1a, Aplf, Arap1, Arap3, Arf4, Arfip2, Arhgap11a, Arhgap15, Arhgap25, Arhgap27,
Arhgap30, Arhgap9, Arhgdia, Arhgdib, Arhgef2, Arid4a, Arih2, Arl13b, Arl15, Arl16, Arl3, Arl6ip1, Armc7, Arpc2, Arpc5, Arpc5l, Arpp19, Arsk, Asxl2, Atad2, Atf2, Atf4, Atf6, Atg16l1, Atg5,
Atic, Atox1, Atp13a1, Atp1a1, Atp1b3, Atp2a3, Atp2c1, Atp6v1h, Atp8a1, Atp8b2, Atp8b4, Atp9b, Atrx, Atxn7l2, Atxn7l3b, Aup1, B9d2, Bag6, Bambi, Banf1, Baz1a, Baz1b, Bbs4, Bbs9, Bcap31,
Bcas3, Bcdin3d, Bcl10, Bcl2l1, Bcs1l, Birc3, Birc5, Birc6, Bms1, Bnip3l, Brd4, Brms1l, Bsdc1, Bst1, Btbd2, Btd, Btg1, Btk, Btrc, Bub3, C1qc, C1qtnf1, C3ar1, Cabin1, Cacybp,
Cage1, Calcrl, Calm2, Camk1d, Camk2a, Cant1, Canx, Capn1, Capn10, Capza2, Card6, Casp8, Casp8ap2, Cass4, Cbfa2t3, Cbfb, Cblb, Cbll1, Cbx8, Ccdc124, Ccdc15, Ccdc28b, Ccdc51, Ccdc88b, Ccm2,
Ccnb2, Ccnd3, Ccng1, Ccnt1, Ccnt2, Ccnyl1, Ccr7, Cct6b, Ccz1, Cd151, Cd200r1, Cd300lf, Cd37, Cd53, Cd68, Cd72, Cd82, Cdc16, Cdc25a, Cdc26, Cdc50a, Cdc5l, Cdca4, Cdca7, Cdk19,
Cdk5rap3, Cdk8, Cdkn2a, Cdkn2aip, Cebpb, Cenpa, Cenpf, Cep152, Cep164, Cep350, Cep70, Cep78, Cercam, Cfl1, Cflar, Cggbp1, Chchd2, Chd2, Chid1, Chkb, Chmp1b, Chmp5, Chpf2, Chuk, Churc1,
Cidea, Cirbp, Ciz1, Ckap2l, Cks1b, Cks2, Clasrp, Clcc1, Clcn6, Cldnd1, Clec10a, Clip2, Clk2, Clns1a, Clpp, Clstn3, Cltb, Cltc, Cmas, Cmtm3, Cnot10, Cnot3, Cnr2, Cnrip1, Cnst,
Cntd1, Cog1, Cog2, Cog8, Commd10, Commd2, Commd6, Commd8, Comt, Copb1, Cops3, Cops7a, Coq6, Coro1b, Cotl1, Cox10, Cox16, Cox17, Cox18, Cox5b, Cox6a1, Cox7a1, Cox7a2l, Cpeb2, Cpped1,
Cpsf3, Cradd, Creg1, Crlf3, Crtc2, Csf2rb, Csnk1a1, Csnk1d, Csnk1g3, Cst3, Cst7, Cstf2t, Ctbs, Ctdnep1, Ctdsp2, Scp2, Ctnnd1, Ctse, Ctss, Ctsz, Ctu1, Cuedc2, Cwc22, Cwf19l1, Cxcl10, Cyb5r1,
Cyb5r3, Cyba, Cyth4, Daam1, Dapp1, Daxx, Dazap1, Dbnl, Dbp, Dcaf12, Dcp1a, Dctd, Dctn4, Dctn6, Dctpp1, Dcun1d1, Ddx1, Ddx10, Ddx20, Ddx24, Ddx39b, Ddx46, Ddx52, Ddx55, Def6,
Dennd1c, Dennd4a, Depdc1b, Depdc5, Dffa, Dgkz, Dguok, Dhps, Dhrs11, Dhx33, Dhx38, Dhx8, Dlg4, Dnajb4, Dnajb9, Dnajc10, Dnajc11, Dnajc13, Dnajc2, Dnajc25, Dnajc5, Dnajc9, Dnttip2, Dock2, Dohh,
Dok2, Dok3, Dok4, Dph1, Dph2, Dpp3, Dpy19l3, Dr1, Drc8, Dtl, Dtwd1, Dtwd2, Dtymk, Dus3l, Dusp11, Dusp6, Dync1i1, Dyrk3, E2f4, Eaf2, Eapp, Edem1, Eef1b2, Eef1g, Efhd2,
Ehd3, Eif2ak3, Eif2d, Eif2s1, Eif3a, Eif3c, Eif3d, Eif3j1, Eif3l, Eif3m, Eif4e2, Eif4ebp2, Eif4enif1, Eif5, Elk4, Elovl5, Elovl6, Elp3, Emilin2, Emp3, Eng, Enkur, Eny2, Eps15, Ergic2,
Eri1, Erlin1, Erlin2, Esrp2, Esrra, Etf1, Ets2, Evi2b, Exd2, Exoc2, Exoc3, Exoc7, Exosc3, Exosc4, Exosc6, Fads2, Faf1, Fam110a, Fam114a2, Fam120b, Fam131a, Fam151b, Fam169a, Fam174a, Fam32a,
Fam53a, Fancb, Fancc, Fanci, Farsa, Fbrsl1, Fbxl12, Fbxl6, Fbxo28, Fbxo42, Fbxo45, Fbxo46, Fbxo48, Fbxw4, Fbxw7, Fcgr2b, Fdxr, Fem1a, Fgd2, Fhl3, Fibp, Fip1l1, Fli1, Flot1, Fmnl1,
Fn3krp, Fnbp4, Fnta, Fos, Foxo3, Frat1, Frg1, Frmd4a, Frrs1, Frs3, Fus, Fuz, Fxr2, Fxyd4, Fzd5, G2e3, G3bp1, G6pc3, Gabarap, Gabarapl2, Gabpa, Gabpb1, Gabpb2, Gadd45b, Galc,
Galk1, Galnt10, Galnt4, Gan, Gapdh, Gar1, Gcc2, Gcdh, Gcnt4, Gemin6, Get4, Gfi1b, Gfm1, Gfpt1, Gga1, Gins3, Gins4, Gipr, Gla, Glg1, Gls, Gltp, Gm2a, Gmds, Gmeb2,
Gmfb, Gmfg, Gmnn, Gmppa, Gna14, Gnai3, Gnb2, Gng2, Gng7, Gngt2, Golga3, Golim4, Golph3l, Gorasp2, Got1l1, Got2, Gp1ba, Gp5, Gpaa1, Gpatch4, Gpbp1, Gpd2, Gpn2, Gpr160, Gps2,
Gpsm3, Gramd1a, Grhpr, Grpel1, Grpel2, Gsdmd, Gsk3b, Gspt1, Gstm4, Gsto2, Gtf2h1, Gtf3a, Gtf3c1, Gtpbp2, Gtpbp4, Gusb, H6pd, Hace1, Hars2, Hat1, Havcr2, Hax1, Hcst, Hdac1, Hdac10,
Hddc2, Hddc3, Helq, Hemgn, Herc2, Herc4, Herpud2, Hexim1, Hibch, Higd1b, Hipk1, Hjurp, Hk1, Hltf, Hmgb2, Hmgcl, Hmgcr, Hmgn2, Hmox2, Hnrnpab, Hnrnpf, Hnrnpul1, Homer3, Hp1bp3, Hps6,
Hpse2, Hscb, Hsd17b6, Hspa4, Hsph1, Icam2, Id1, Idh3a, Idh3b, Idh3g, Idua, Ier2, Ier3, Iffo2, Ifi35, Ifit2, Ift52, Ift81, Igfbp4, Ikbkb, Il12rb2, Il17d, Il6, Il7, Immp2l,
Impa2, Impact, Incenp, Ing4, Inpp4a, Inpp5d, Inpp5f, Inpp5k, Ipo7, Ipo8, Ipp, Ippk, Iqcg, Iqgap2, Irak1, Irak2, Irf2, Isca1, Itfg1, Itga2b, Itgal, Itgav, Itgb2, Itgb7, Itm2a,
Itpkb, Itpr1, Itpr2, Itpripl1, Itpripl2, Jak1, Junb, Kbtbd8, Kcne3, Kcng4, Kcnk6, Kdelr2, Kdm4c, Kdm5a, Kdm6b, Kif16b, Kif17, Kif18b, Kif20b, Kif23, Kif3b, Kif5b, Kifc1, Kiss1r, Klhdc1,
Klhdc4, Klhdc8b, Klhl20, Klhl22, Klhl23, Klhl28, Klhl36, Klhl6, Kmo, Kpna4, Krr1, Kti12, Lair1, Laptm5, Lck, Lcp2, Ldb1, Leprotl1, Letm1, Lilra6, Limk2, Lims1, Lin37, Lin7c, Tgs1,
Lipe, Lman2, Lmbr1l, Lmbrd2, Lmna, Lonp2, Lpar5, Lpin3, Lrch4, Lrp10, Lrrc25, Lrrc28, Lrrc46, Lrrc51, Lrrk1, Lsm2, Lsp1, Lst1, Ltn1, Luc7l, Ly6e, Ly96, Lyar, Lyl1, Lyn,
Lypd2, Lypla1, Lypla2, Lyrm2, Lyrm7, Lzts1, M6pr, Mad2l1, Madd, Maea, Mafk, Mak16, Malt1, Maml1, Man1b1, Man2b2, Manba, Map2k1, Map3k3, Map3k7, Gck, Map4k2, Mapk1ip1l, Mapkapk2, Mark4, Mast3,
Matr3, Max, Mbd1, Mbd6, Mboat2, Mcl1, Mdh1b, Mdn1, Mdp1, Med14, Med15, Med30, Med7, Mef2a, Megf8, Metap1, Metrnl, Mettl16, Mettl3, Mettl5, Mettl9, Minpp1, Mis18bp1, Mki67, Mks1,
Mkx, Mmd, Mgat1, Mgat2, Mospd3, Mov10, Mpdu1, Mphosph8, Mpo, Mpp2, Mppe1, Mrpl12, Mrpl18, Mrpl28, Mrpl44, Mrpl49, Mrpl52, Mrps14, Mrps16, Mrps17, Mrps18a, Mrps26, Mrps33, Mrps35, Mrps6,
Mrto4, Msh6, Msl2, Msto1, Psap, Mthfd1l, Mtmr14, Mtmr4, Mtmr6, Mtor, Mtpap, Mtpn, Mtrf1l, Mttp, Mul1, Mutyh, Myg1, Myo1f, N4bp2, Nab2, Naca, Nadk, Naif1, Napg, Narf,
Nars2, Ncbp1, Nceh1, Ncf2, Nck1, Nckap1l, Nckap5l, Ncln, Ncoa4, Ndst2, Ndufa9, Ndufb5, Ndufb9, Ndufs2, Ndufs4, Ndufs8, Ndufv1, Necap2, Nedd4, Nedd8, Nek1, Nek11, Nek4, Nenf, Nfatc3,
Nrf1, Nfkb1, Nfu1, Nfya, Nipal3, Nlgn2, Nlrp10, Nme1, Nme3, Nme7, Nmnat3, Nmt2, Noc3l, Noc4l, Nol12, Myc, Nol6, Nolc1, Nop10, Nop14, Nop2, Nop56, Npm3, Nr1d2, Nr2c2,
Tec, Sf1, Nras, Nsa2, Nsun3, Nt5dc1, Nt5m, Nub1, Nudcd1, Nudt21, Nufip2, Nup107, Nup155, Nup205, Nup214, Nup54, Nup88, Nup98, Nwd1, Nxt1, Oaf, Oas3, Ociad1, Ogfr, Oma1,
Optn, Id3, Orai3, Orc3, Orc4, Orc6, Ormdl1, Osbpl2, Osbpl9, Osgin1, Osm, Otub1, P2ry14, Palb2, Paqr7, Parl, Parm1, Parp10, Pars2, Pbx2, Pcbp1, Pcdh1, Pck2, Pcna, Pcnp,
Pcolce, Pcyt1a, Pdcd2, Pdcd4, Pdcd7, Pdcl, Pdcl3, Pde12, Pdhb, Pdia3, Pdss1, Pef1, Peli1, Per2, Pes1, Pex10, Pex12, Pex13, Pex7, Pf4, Pfdn5, Pfkm, Pfn1, Pgam1, Pgap3,
Pigf, Phactr2, Phactr4, Phax, Phb2, Phf14, Phf23, Phlda2, Phrf1, Phtf1, Pias1, Pigb, Pigg, Pigt, Pih1d2, Pik3c3, Pik3cd, Pik3cg, Pik3ip1, Pik3r5, Pim3, Pin1, Pitpnc1, Pitpnm1, Pklr,
Pkn1, Pla2g1b, Pla2g4a, Pla2g6, Plat, Pld4, Plec, Plek, Plekhg1, Plekhm1, Plod3, Plscr1, Plscr3, Plvap, Pml, Pnkd, Pnrc2, Poglut1, Pogz, Pold1, Pold3, Pold4, Poldip2, Polg, Polh,
Poli, Polm, Polr1e, Polr2a, Polr2b, Polr2g, Polr3b, Polr3d, Polr3e, Polr3gl, Pomgnt1, Pop7, Popdc2, Ppan, Ppie, Ppil3, Ppip5k2, Ppp1r12c, Ppp1r13l, Ppp1r14b, Ppp2ca, Ppp2r3c, Ppp2r5a, Ppp2r5c, Ppp3r1,
Ppp4c, Pprc1, Prcc, Prdx5, Prelid2, Prep, Prg2, Prim2, Prkab1, Prkag1, Prkcsh, Pkd1, Prkd2, Prmt7, Pros1, Prpf18, Prpf31, Prpf38b, Prr13, Prrg1, Prtn3, Psat1, Psen1, Psma4, Psma5,
Psmb3, Psmb4, Psmd12, Psmd14, Psmd3, Psmd4, Psmd8, Psmg4, Ptdss1, Ptger4, Ptges2, Ptgir, Ptgr2, Ptgs1, Ptk2b, Ptp4a3, Ptpn1, Ptpn2, Ptpn4, Ptpn6, Ptprcap, Pus1, Qdpr, Rab20, Rab21,
Rab27a, Rab2b, Rab32, Rab4b, Rab5a, Rabep2, Rad1, Rad17, Rad21, Rad50, Rad54b, Rae1, Ralb, Ramp1, Ranbp2, Rangap1, Rapgef3, Rara, Rasa3, Rasal1, Rasal2, Rasgrp4, Rassf7, Rbfa, Rbl1,
Rbm25, Rbm27, Rbm34, Rbm6, Rc3h1, Rcl1, Rer1, Rexo4, Rfc2, Rftn1, Rfx1, Rfxank, Rgs1, Rgs10, Rgs12, Rgs14, Rgs18, Rhbdd1, Rhd, Rhog, Rhot2, Ric8b, Rinl, Rint1, Riok3,
Rmnd1, Rnase12, Rnase6, Rnd1, Rnf126, Rnf13, Rnf135, Rnf144b, Rnf185, Rnf20, Rnf214, Rnf4, Rnf41, Rnf5, Rngtt, Rnh1, Rnmt, Rock1, Rpap1, Rpl10, Rpl13, Rpl13a, Rpl14, Rpl17, Rpl18a,
Rpl21, Rpl23, Rpl27, Rpl27a, Rpl28, Rpl30, Rpl31, Rpl32, Rpl35, Rpl36a, Rpl38, Rpl6, Rpl7l1, Rpl8, Rpn2, Rps11, Rps12, Rps14, Rps15, Rps16, Rps19, Rps19bp1, Rps21, Rps26, Rps27,
Rps27a, Rps3, Rps3a1, Rps6, Rps6ka3, Rps6ka4, Rps8, Rpusd2, Rrad, Rrm2b, Rrp12, Rrp36, Rrp7a, Rsbn1, Rsl24d1, Rspry1, Rsu1, Rtel1, Rttn, Rufy1, Runx1, Rwdd1, Rwdd2b, Rwdd3, S100a4,
Samd10, Samsn1, Sap30l, Sbno1, Sbno2, Scaf4, Scaf8, Scamp3, Scap, Scgn, Sco2, Sdccag8, Sec11a, Sec11c, Sec23b, Sec23ip, Sec24c, Sec31a, Sec61a1, Sec63, Sema6b, Senp5, Sla, Serbp1, Serinc1,
Serinc3, Serinc4, Serinc5, Sertad2, Setd4, Setd7, Sf3a1, Sf3a3, Sf3b1, Sf3b5, Sfpq, Sft2d1, Sgk1, Sh2b1, Sh2b3, Sh3bp2, Sh3bp5, Sh3tc1, Shisa5, Slamf6, Slc11a2, Slc16a13, Rfc1, Slc19a1, Slc22a15, Slc24a5,
Slc25a13, Slc25a16, Slc25a19, Slc25a32, Slc25a34, Slc25a39, Slc26a1, Slc26a2, Slc29a1, Slc29a2, Slc2a3, Slc2a9, Slc31a1, Slc33a1, Slc35a5, Slc35b2, Slc35b3, Slc38a1, Slc38a10, Slc38a9, Slc39a11, Slc39a6, Slc39a8, Slc3a2, Slc41a3,
Slc43a1, Slc43a3, Slc45a4, Slc4a1ap, Slc5a3, Slc75a1, Slc9a1, Slx1b, Smad2, Smarcb1, Smarcd2, Smc2, Smchd1, Smcr8, Smpd1, Smu1, Smug1, Snapc5, Snapin, Snrnp48, Snrpa, Snrpc, Snrpd3, Snrpe, Snx1,
Snx30, Xdh, Sp3, Spag1, Spag5, Spag8, Spata24, Spats1, Spg7, Sphk1, Sphk2, Spire1, Spn, Spns3, Spr, Spred2, Sptlc2, Spty2d1, Sra1, Srd5a3, Add1, Srf, Srfbp1, Srpk1, Srrt,
Srsf10, Srsf3, Srsf4, Srsf7, Ssbp1, Ssr2, Ssu72, Stam2, Stap1, Stap2, Stard3, Stc2, Steap3, Stk11ip, Stk16, Stk38l, Stk4, Stk40, Strada, Stradb, Strn, Stt3b, Stub1, Stx16, Stx2,
Suclg1, Sumo1, Surf1, Surf2, Syce2, Syf2, Syncrip, Synj1, Szt2, Tac4, Taf10, Taf13, Taf1c, Taf5, Tagap, Taok2, Taok3, Tapbp, Tapbpl, Tars2, Tasp1, Tax1bp1, Tbc1d10b, Tbc1d14, Tbc1d22a,
Tbc1d24, Tbcc, Tbcd, Tbce, Tbkbp1, Tbl1xr1, Tbl3, Tbpl1, Tbrg1, Tbrg4, Tcerg1, Tcf25, Tcf3, Tdg, Tdp2, Tecpr2, Tef, Telo2, Polk, Terf1, Tesk2, Tfam, Tfg, Tfip11, Tgif2,
Tgoln2, Thap1, Thg1l, Thoc2, Thoc5, Thop1, Thrap3, Thumpd3, Tial1, Tiam1, Ticam1, Ticam2, Tifa, Tigd2, Timeless, Timm10, Timm13, Timm23, Tln1, Tlr9, Tm2d1, Tm4sf5, Tm9sf1, Tmbim6, Tmcc3,
Tmco6, Tmem109, Tmem123, Tmem14c, Tmem150b, Tmem161b, Tmem167b, Tmem179b, Tmem184c, Tmem203, Tmem221, Tmem223, Tmem278, Tmem39b, Tmem40, Tmem42, Tmpo, Tmx1, Tnfaip2, Tnfaip3, Tnfaip8, Tnfrsf18, Tnks, Tnni2, Tnpo3,
Tnrc6c, Tomm40l, Tomm6, Tonsl, Top3b, Tor1aip2, Tph2, Tpp2, Tpr, Tradd, Traf3, Traf3ip3, Traf7, Tram1, Tram2, Trappc4, Trappc9, Trdmt1, Trim16, Trim35, Trim56, Triobp, Trip12, Trip4, Trmt11,
Trnt1, Trub1, Tsga10, Tspan32, Tssc4, Tssk6, Ttc1, Ttc12, Ttc38, Tusc2, Tut1, Txn2, Txndc2, Txnl1, Tyk2, Tyrobp, Tyw1, Uap1, Uba6, Ubap1, Ubap2l, Ube2e1, Ube2f, Ube2g1, Ube2m,
Ube2s, Ubn2, Ubp1, Ubxn1, Ubxn4, Ubxn6, Ucp2, Ufc1, Ufm1, Ufsp1, Uggt1, Unc45a, Unc50, Unc93b1, Upf2, Urb1, Uros, Use1, Usp2, Usp3, Usp36, Usp38, Uspl1, Utp18, Utp23,
Uvrag, Vac14, Vamp1, Vasp, Vav1, Vcpip1, Vegfb, Vgll4, Vps16, Vps18, Vps39, Vps4b, Vps52, Vps53, Vrk1, Vti1b, Was, Wasf2, Wbp1, Wdr3, Wdr37, Wdr38, Wdr43, Wdr55, Wdr59,
Wdr70, Wdr73, Wdr75, Wdr89, Wdr90, Wdsub1, Whr1, Wls, Wnk1, Wwox, Xiap, Rad51, Xrn2, Yars2, Yif1b, Yipf2, Ythdc2, Ythdf3, Ywhab, Ywhae, Ywhaz, Zbtb22, Zbtb45, Zbtb9, Zc3h10,
Zc3h18, Zc3h4, Zc3h8, Zc3hav1, Zcrb1, Zdhhc5, Zer1, Zfp3, Zfp62, Zfp64, Zfpl1, Zfyve1, Zgpat, Zpbp, Zranb2, Zrsr2, Zscan12, Zscan20, Zswim6
